Pathway: epoxysqualene biosynthesis
Species: Homo sapiens
Database: HumanCyc, ConsensusPathDB

Genes (2):
FDFT1 SQLE
